# tRNA destabilization

Organism: Rattus norvegicus
Source: Gene Ontology annotations
Aspect: biological process
Evidence codes: ISO sequence orthology

Any process that decreases the stability of a tRNA molecule, making it more vulnerable to degradative processes.

Genes annotated directly (1):
- Ang (angiogenin): involved in, ISO

Identifier: GO:0036417
Parent terms: is a regulation of tRNA stability; is a RNA destabilization; is a positive regulation of tRNA catabolic process
